Organism: Homo sapiens
Source: Gene Ontology annotations
Aspect: biological process
Evidence codes: IBA biological aspect of ancestor; IDA direct assay; IEA electronic annotation; IGI genetic interaction; IMP mutant phenotype; ISS sequence or structural similarity

Genes annotated directly (7):
- MIR138-1 (microRNA 138-1): involved in, IDA (occurs in chondrocyte; has input TNF) PMID:28537665
- TLE5 (TLE family member 5, transcriptional modulator): involved in, IMP PMID:15489227
- APOA1 (apolipoprotein A1): involved in, IDA PMID:21571275
- MAP2K5 (mitogen-activated protein kinase kinase 5): involved in, IEA; ISS PMID:20551324
- MAPK7 (mitogen-activated protein kinase 7): involved in, IGI with UniProtKB:Q62862 (has input TNF) PMID:20551324
- SH2B3 (SH2B adaptor protein 3): involved in, IMP PMID:20404132; IBA; IEA
- KLF4 (KLF transcription factor 4): involved in, IDA (has input TNF) PMID:20551324

Further genes annotated to more specific terms (102):
- ACKR5 (atypical chemokine receptor 5)
- ADIPOQ (adiponectin, C1Q and collagen domain containing)
- ANXA4 (annexin A4)
- ARG1 (arginase 1)
- BIRC7 (baculoviral IAP repeat containing 7)
- BIRC8 (baculoviral IAP repeat containing 8)
- CACTIN (cactin, spliceosome C complex subunit)
- CARD16 (caspase recruitment domain family member 16)
- CARD8 (caspase recruitment domain family member 8)
- CCDC3 (coiled-coil domain containing 3)
- CCL5 (C-C motif chemokine ligand 5)
- CNOT7 (CCR4-NOT transcription complex subunit 7)
- CYLD (CYLD lysine 63 deubiquitinase)
- DCST1 (DC-STAMP domain containing 1)
- DICER1 (dicer 1, ribonuclease III)
- DNAJA3 (DnaJ heat shock protein family (Hsp40) member A3)
- EIF4E2 (eukaryotic translation initiation factor 4E family member 2)
- F2RL1 (F2R like trypsin receptor 1)
- GAS6 (growth arrest specific 6)
- GIGYF2 (GRB10 interacting GYF protein 2)
- GPS2 (G protein pathway suppressor 2)
- GSTP1 (glutathione S-transferase pi 1)
- H2BC11 (H2B clustered histone 11)
- IL11 (interleukin 11)
- IL11RA (interleukin 11 receptor subunit alpha)
- IL1A (interleukin 1 alpha)
- IL1B (interleukin 1 beta)
- IL1R1 (interleukin 1 receptor type 1)
- IL1R2 (interleukin 1 receptor type 2)
- IL1RAP (interleukin 1 receptor accessory protein)
- IL1RN (interleukin 1 receptor antagonist)
- IL36RN (interleukin 36 receptor antagonist)
- IL6 (interleukin 6)
- IL6ST (interleukin 6 cytokine family signal transducer)
- IRAK3 (interleukin 1 receptor associated kinase 3)
- ISG15 (ISG15 ubiquitin like modifier)
- METTL3 (methyltransferase 3, N6-adenosine-methyltransferase complex catalytic subunit)
- MIR101-1 (microRNA 101-1)
- MIR125A (microRNA 125a)
- MIR125B1 (microRNA 125b-1)
- MIR130A (microRNA 130a)
- MIR135A1 (microRNA 135a-1)
- MIR146A (microRNA 146a)
- MIR152 (microRNA 152)
- MIR20A (microRNA 20a)
- MIR21 (microRNA 21)
- MIR24-1 (microRNA 24-1)
- MIR26A1 (microRNA 26a-1)
- MIR27A (microRNA 27a)
- MIR27B (microRNA 27b)
- MIR29B1 (microRNA 29b-1)
- MIR520C (microRNA 520c)
- MIR98 (microRNA 98)
- MIR99A (microRNA 99a)
- MIRLET7A1 (microRNA let-7a-1)
- MIRLET7C (microRNA let-7c)
- MIRLET7E (microRNA let-7e)
- MMP12 (matrix metallopeptidase 12)
- MUL1 (mitochondrial E3 ubiquitin protein ligase 1)
- NAIP (NLR family apoptosis inhibitory protein)
- NLRC5 (NLR family CARD domain containing 5)
- NLRP2B (NLR family pyrin domain containing 2B)
- NOL3 (nucleolar protein 3)
- NR1H2 (nuclear receptor subfamily 1 group H member 2)
- NR1H3 (nuclear receptor subfamily 1 group H member 3)
- NR1H4 (nuclear receptor subfamily 1 group H member 4)
- OAS1 (2'-5'-oligoadenylate synthetase 1)
- OAS3 (2'-5'-oligoadenylate synthetase 3)
- OTOP1 (otopetrin 1)
- OTUD4 (OTU deubiquitinase 4)
- PADI2 (peptidyl arginine deiminase 2)
- PALM3 (paralemmin 3)
- PARP14 (poly(ADP-ribose) polymerase family member 14)
- PELI3 (pellino E3 ubiquitin protein ligase family member 3)
- PPARG (peroxisome proliferator activated receptor gamma)
- PPP2CB (protein phosphatase 2 catalytic subunit beta)
- PTPN2 (protein tyrosine phosphatase non-receptor type 2)
- PTPRC (protein tyrosine phosphatase receptor type C)
- PXDN (peroxidasin)
- PYDC1 (pyrin domain containing 1)
- PYDC2 (pyrin domain containing 2)
- RFFL (ring finger and FYVE like domain containing E3 ubiquitin protein ligase)
- RNF113A (ring finger protein 113A)
- ROBO1 (roundabout guidance receptor 1)
- SAMHD1 (SAM and HD domain containing deoxynucleoside triphosphate triphosphohydrolase 1)
- SIGIRR (single Ig and TIR domain containing)
- SLIT2 (slit guidance ligand 2)
- SLIT3 (slit guidance ligand 3)
- SMIM30 (small integral membrane protein 30)
- SORL1 (sortilin related receptor 1)
- STAP1 (signal transducing adaptor family member 1)
- STAT2 (signal transducer and activator of transcription 2)
- TAX1BP1 (Tax1 binding protein 1)
- TRAIP (TRAF interacting protein)
- TREM2 (triggering receptor expressed on myeloid cells 2)
- TTLL12 (tubulin tyrosine ligase like 12)
- USP18 (ubiquitin specific peptidase 18)
- USP25 (ubiquitin specific peptidase 25)
- XIAP (X-linked inhibitor of apoptosis)
- YTHDF2 (YTH N6-methyladenosine RNA binding protein F2)
- YTHDF3 (YTH N6-methyladenosine RNA binding protein F3)
- ZNF675 (zinc finger protein 675)

GO term: negative regulation of response to cytokine stimulus
Any process that decreases the rate, frequency, or extent of a response to cytokine stimulus.
Identifier: GO:0060761
Parent terms: is a negative regulation of response to stimulus; is a regulation of response to cytokine stimulus
Regulates: negatively regulates response to cytokine
Child terms with annotated genes: negative regulation of cytokine-mediated signaling pathway (104); negative regulation of response to type II interferon (8)
